Cell type: Transitional memory T cell, Blood
Species: Homo sapiens
Database: CellMarker 2.0
Papers: Cell-Associated HIV-1 Unspliced-to-Multiply-Spliced RNA Ratio at 12 Weeks of ART Predicts Immune Reconstitution on Therapy. mBio 2021 (PMID 33688002)
Tissue: Blood
Condition: normal

Marker genes (1):
- CD27 (CD27 molecule): experiment (PMID 33688002)
